# osteogenesis imperfecta type 18

Organism: Rattus norvegicus
Source: Rat Genome Database disease ontology annotations
Evidence codes: ISO sequence orthology

An osteogenesis imperfecta characterized by congenital bowing of the long bones, wormian bones, blue sclerae, vertebral collapse, and multiple fractures in the first years of life that has material basis in homozygous or compound heterozygous mutation in TENT5A on chromosome 6q14.1.

Genes annotated directly (1):
- Tent5a (terminal nucleotidyltransferase 5A): ISO from OMIM; ISO from ClinVar PMID:25741868

Identifier: DOID:0111848
Synonyms: OI18; osteogenesis imperfecta type XVIII
Parent terms: is a autosomal recessive disease; is a osteogenesis imperfecta
